Organism: Homo sapiens
Source: miEAA, GO Annotations indirect mature (part 2 of 2)

microRNAs, continued:
hsa-miR-361-3p, hsa-miR-4522, hsa-let-7c-3p, hsa-miR-618, hsa-miR-873-3p, hsa-miR-582-5p, hsa-miR-548at-5p, hsa-miR-6879-5p, hsa-miR-2276-5p, hsa-miR-382-3p, hsa-miR-5193, hsa-miR-6789-3p, hsa-miR-409-5p, hsa-miR-133b, hsa-miR-449b-3p, hsa-miR-4445-3p, hsa-miR-7974, hsa-let-7f-5p, hsa-miR-6514-3p, hsa-miR-3666, hsa-miR-186-5p, hsa-miR-3143, hsa-miR-302c-5p, hsa-miR-30a-5p, hsa-let-7c-5p,
hsa-miR-5186, hsa-miR-6786-3p, hsa-miR-452-5p, hsa-miR-3925-5p, hsa-miR-29b-3p, hsa-miR-1236-3p, hsa-miR-4639-5p, hsa-miR-507, hsa-miR-126-5p, hsa-miR-4713-5p, hsa-miR-6796-3p, hsa-miR-4489, hsa-miR-490-3p, hsa-miR-3158-3p, hsa-let-7a-3p, hsa-miR-5009-5p, hsa-miR-585-3p, hsa-miR-4271, hsa-miR-6744-5p, hsa-miR-502-5p, hsa-miR-603, hsa-miR-148a-3p, hsa-miR-642a-3p, hsa-miR-99a-3p, hsa-miR-6819-3p,
hsa-miR-4693-3p, hsa-miR-3659, hsa-miR-196b-3p, hsa-miR-6800-5p, hsa-miR-622, hsa-miR-548az-3p, hsa-miR-200b-3p, hsa-miR-6799-3p, hsa-miR-3614-3p, hsa-miR-219b-3p, hsa-miR-181c-5p, hsa-miR-302d-5p, hsa-miR-6839-5p, hsa-miR-8054, hsa-miR-643, hsa-miR-339-5p, hsa-miR-4670-3p, hsa-miR-3180-5p, hsa-miR-6741-5p, hsa-miR-4747-5p, hsa-miR-6802-5p, hsa-miR-7111-3p, hsa-miR-135a-5p, hsa-miR-6131, hsa-miR-6756-5p,
hsa-miR-4743-3p, hsa-miR-526a-5p, hsa-miR-4749-3p, hsa-miR-4264, hsa-miR-2115-5p, hsa-miR-3646, hsa-miR-670-5p, hsa-miR-3184-5p, hsa-miR-4780, hsa-miR-4482-3p, hsa-miR-543, hsa-miR-4682, hsa-miR-2117, hsa-miR-6132, hsa-miR-15a-5p, hsa-miR-195-5p, hsa-miR-4799-3p, hsa-miR-548as-3p, hsa-miR-103a-3p, hsa-miR-646, hsa-miR-99b-5p, hsa-miR-4486, hsa-miR-4477b, hsa-miR-6071, hsa-miR-4648,
hsa-miR-5695, hsa-miR-6769a-5p, hsa-miR-411-3p, hsa-miR-520g-3p, hsa-miR-519b-5p, hsa-miR-6894-3p, hsa-miR-4500, hsa-miR-4477a, hsa-miR-4708-5p, hsa-miR-8062, hsa-miR-5697, hsa-miR-874-5p, hsa-miR-590-5p, hsa-miR-4529-3p, hsa-miR-3926, hsa-miR-2909, hsa-miR-636, hsa-miR-200a-5p, hsa-miR-4732-3p, hsa-miR-4503, hsa-miR-4743-5p, hsa-miR-3155a, hsa-miR-4720-5p, hsa-miR-708-5p, hsa-miR-1911-5p,
hsa-miR-210-5p, hsa-miR-4284, hsa-miR-3183, hsa-miR-3180-3p, hsa-miR-6792-5p, hsa-miR-4668-3p, hsa-miR-152-3p, hsa-miR-548ar-3p, hsa-miR-7-2-3p, hsa-miR-376a-3p, hsa-miR-224-3p, hsa-miR-6846-5p, hsa-miR-3605-3p, hsa-miR-6767-3p, hsa-miR-3127-5p, hsa-miR-1245b-3p, hsa-miR-302e, hsa-miR-6729-3p, hsa-miR-548ap-5p, hsa-miR-3150a-3p, hsa-miR-6079, hsa-miR-1343-5p, hsa-miR-337-3p, hsa-miR-147b-3p, hsa-miR-548aa,
hsa-miR-29b-1-5p, hsa-miR-3909, hsa-miR-3136-3p, hsa-miR-4712-3p, hsa-miR-548aq-3p, hsa-miR-4665-5p, hsa-miR-19b-3p, hsa-miR-1910-5p, hsa-miR-7110-5p, hsa-miR-6731-3p, hsa-miR-4320, hsa-miR-6509-5p, hsa-miR-5692a, hsa-miR-3681-3p, hsa-miR-6770-5p, hsa-miR-8083, hsa-miR-23c, hsa-miR-4296, hsa-miR-644a, hsa-miR-574-5p, hsa-miR-107, hsa-miR-4725-5p, hsa-miR-6857-5p, hsa-miR-548aq-5p, hsa-miR-3929,
hsa-miR-518d-5p, hsa-miR-4506, hsa-miR-24-3p, hsa-miR-144-5p, hsa-miR-4746-3p, hsa-miR-429, hsa-miR-520h, hsa-miR-182-5p, hsa-miR-1228-3p, hsa-miR-30c-2-3p, hsa-miR-3927-5p, hsa-miR-3910, hsa-miR-4746-5p, hsa-miR-3692-3p, hsa-miR-4793-5p, hsa-miR-4680-3p, hsa-miR-374b-5p, hsa-miR-7973, hsa-miR-6793-5p, hsa-miR-4802-5p, hsa-miR-6849-3p, hsa-miR-4280, hsa-miR-3164, hsa-miR-1253, hsa-miR-151a-3p,
hsa-miR-215-5p, hsa-miR-450b-3p, hsa-miR-1976, hsa-miR-23b-3p, hsa-miR-519c-5p, hsa-miR-6787-3p, hsa-miR-4302, hsa-miR-605-3p, hsa-miR-4769-3p, hsa-miR-6766-5p, hsa-miR-3679-3p, hsa-miR-6787-5p, hsa-miR-1228-5p, hsa-miR-6740-3p, hsa-miR-657, hsa-miR-891a-3p, hsa-miR-106b-5p, hsa-miR-422a, hsa-miR-3178, hsa-miR-4695-5p, hsa-miR-1227-5p, hsa-miR-4731-5p, hsa-miR-451b, hsa-miR-204-3p, hsa-miR-767-5p,
hsa-miR-301a-5p, hsa-miR-520g-5p, hsa-miR-32-3p, hsa-miR-6760-3p, hsa-miR-320d, hsa-miR-494-3p, hsa-miR-2681-5p, hsa-miR-651-3p, hsa-miR-7854-3p, hsa-miR-105-3p, hsa-miR-3938, hsa-miR-4286, hsa-miR-6847-3p, hsa-miR-7161-5p, hsa-miR-4452, hsa-miR-4644, hsa-miR-4668-5p, hsa-miR-1271-3p, hsa-miR-221-3p, hsa-miR-6867-3p, hsa-miR-5591-3p, hsa-miR-501-5p, hsa-miR-4490, hsa-miR-3194-3p, hsa-miR-4659b-3p,
hsa-miR-373-3p, hsa-miR-552-3p, hsa-miR-3161, hsa-miR-4422, hsa-miR-25-3p, hsa-miR-5006-5p, hsa-miR-6513-5p, hsa-miR-6505-5p, hsa-miR-1226-3p, hsa-miR-5001-5p, hsa-miR-518c-3p, hsa-miR-4799-5p, hsa-miR-4447, hsa-miR-103a-2-5p, hsa-miR-503-5p, hsa-miR-3188, hsa-miR-302a-3p, hsa-miR-4800-5p, hsa-miR-4328, hsa-miR-4530, hsa-miR-4478, hsa-miR-5088-3p, hsa-miR-8069, hsa-miR-1234-3p, hsa-miR-767-3p,
hsa-miR-2054, hsa-miR-1288-5p, hsa-miR-511-5p, hsa-miR-3121-5p, hsa-miR-519a-3p, hsa-miR-6877-3p, hsa-miR-483-5p, hsa-miR-4424, hsa-miR-3912-3p, hsa-miR-4326, hsa-miR-4671-3p, hsa-miR-6882-3p, hsa-miR-1245b-5p, hsa-miR-136-3p, hsa-miR-3616-5p, hsa-miR-4717-3p, hsa-miR-548ap-3p, hsa-miR-4523, hsa-miR-17-5p, hsa-miR-885-5p, hsa-miR-130a-3p, hsa-miR-7109-3p, hsa-miR-4709-3p, hsa-miR-6816-3p, hsa-miR-3978,
hsa-let-7i-5p, hsa-miR-449a, hsa-miR-4524a-5p, hsa-miR-1295b-3p, hsa-miR-766-3p, hsa-miR-888-5p, hsa-miR-7113-3p, hsa-miR-498-5p, hsa-miR-3144-5p, hsa-miR-4704-5p, hsa-miR-548ax, hsa-miR-30b-3p, hsa-miR-548e-3p, hsa-miR-5589-5p, hsa-miR-6825-5p, hsa-miR-4773, hsa-miR-526b-3p, hsa-miR-6817-3p, hsa-miR-4728-5p, hsa-miR-6769b-5p, hsa-miR-6780a-3p, hsa-miR-4701-3p, hsa-miR-4707-3p, hsa-miR-548o-5p, hsa-miR-133a-3p,
hsa-miR-637, hsa-miR-302b-3p, hsa-miR-615-3p, hsa-miR-187-5p, hsa-miR-6827-3p, hsa-miR-100-3p, hsa-miR-1247-3p, hsa-miR-92a-3p, hsa-miR-4732-5p, hsa-miR-4672, hsa-miR-4761-3p, hsa-miR-7853-5p, hsa-miR-7113-5p, hsa-miR-3688-3p, hsa-miR-6788-5p, hsa-miR-548ah-5p, hsa-miR-3137, hsa-miR-642a-5p, hsa-miR-3173-5p, hsa-miR-4787-5p, hsa-miR-1261, hsa-miR-1305, hsa-miR-139-5p, hsa-miR-4662a-5p, hsa-miR-6716-5p,
hsa-miR-6851-5p, hsa-miR-4716-3p, hsa-miR-5591-5p, hsa-miR-1224-3p, hsa-miR-1262, hsa-miR-520b-3p, hsa-miR-4740-3p, hsa-miR-654-3p, hsa-miR-1285-3p, hsa-miR-7158-5p, hsa-miR-6509-3p, hsa-miR-4307, hsa-miR-6808-5p, hsa-miR-3613-3p, hsa-miR-518d-3p, hsa-miR-539-5p, hsa-miR-4269, hsa-miR-6838-5p, hsa-miR-204-5p, hsa-miR-4798-3p, hsa-miR-873-5p, hsa-miR-500b-5p, hsa-miR-4454, hsa-miR-18b-3p, hsa-miR-4420,
hsa-miR-4753-3p, hsa-miR-6879-3p, hsa-miR-624-3p, hsa-miR-520c-5p, hsa-miR-495-5p, hsa-miR-5004-5p, hsa-miR-4430, hsa-miR-1264, hsa-miR-6719-3p, hsa-miR-3690, hsa-miR-6868-3p, hsa-miR-4786-5p, hsa-miR-519d-5p, hsa-miR-1233-5p, hsa-miR-556-3p, hsa-miR-4647, hsa-miR-526b-5p, hsa-miR-6779-3p, hsa-miR-1179, hsa-miR-27b-3p, hsa-miR-326, hsa-miR-497-5p, hsa-miR-374c-5p, hsa-miR-4297, hsa-miR-345-5p,
hsa-miR-9-5p, hsa-miR-6504-3p, hsa-miR-934, hsa-miR-6793-3p, hsa-miR-6750-5p, hsa-miR-7976, hsa-miR-29a-3p, hsa-miR-4324, hsa-miR-26a-1-3p, hsa-let-7b-5p, hsa-miR-4311, hsa-miR-548al, hsa-miR-451a, hsa-miR-6832-5p, hsa-miR-425-3p, hsa-miR-5584-5p, hsa-miR-548at-3p, hsa-miR-4733-5p, hsa-miR-152-5p, hsa-miR-6786-5p, hsa-miR-548d-3p, hsa-miR-620, hsa-miR-106a-3p, hsa-miR-6134, hsa-miR-1207-3p,
hsa-miR-214-5p, hsa-miR-4736, hsa-miR-6733-3p, hsa-miR-4685-3p, hsa-miR-4508, hsa-miR-3153, hsa-miR-1250-3p, hsa-miR-6757-3p, hsa-miR-504-5p, hsa-miR-3942-3p, hsa-miR-6808-3p, hsa-miR-548an, hsa-miR-3166, hsa-miR-1303, hsa-miR-4539, hsa-miR-6516-5p, hsa-miR-6083, hsa-miR-6841-5p, hsa-miR-376a-5p, hsa-miR-425-5p, hsa-miR-5000-5p, hsa-miR-6129, hsa-miR-627-3p, hsa-miR-4719, hsa-miR-452-3p,
hsa-miR-212-3p, hsa-miR-6773-3p, hsa-miR-5001-3p, hsa-miR-939-3p, hsa-miR-486-3p, hsa-miR-1296-5p, hsa-miR-6810-5p, hsa-miR-602, hsa-miR-4270, hsa-miR-548t-3p, hsa-miR-191-5p, hsa-miR-346, hsa-miR-362-5p, hsa-miR-202-3p, hsa-miR-497-3p, hsa-miR-6511a-5p, hsa-miR-3941, hsa-miR-3650, hsa-miR-6800-3p, hsa-miR-4421, hsa-miR-607, hsa-miR-5582-3p, hsa-miR-2114-3p, hsa-miR-2861, hsa-miR-190a-3p,
hsa-miR-548a-3p, hsa-miR-653-3p, hsa-miR-6836-3p, hsa-miR-6809-5p, hsa-miR-4801, hsa-miR-17-3p, hsa-miR-6835-3p, hsa-miR-3192-5p, hsa-miR-3620-3p, hsa-miR-548i, hsa-miR-487a-3p, hsa-miR-1249-5p, hsa-miR-4316, hsa-miR-4738-5p, hsa-miR-593-5p, hsa-miR-146a-3p, hsa-miR-181b-2-3p, hsa-miR-6736-3p, hsa-miR-4710, hsa-miR-195-3p, hsa-miR-376c-3p, hsa-miR-483-3p, hsa-miR-210-3p, hsa-miR-412-3p, hsa-miR-5687,
hsa-miR-4651, hsa-miR-4721, hsa-miR-6503-5p, hsa-miR-499b-3p, hsa-miR-30b-5p, hsa-miR-3064-3p, hsa-miR-4463, hsa-miR-7703, hsa-miR-6816-5p, hsa-miR-378f, hsa-miR-6852-3p, hsa-miR-4524a-3p, hsa-miR-133a-5p, hsa-miR-5189-3p, hsa-miR-661, hsa-miR-891a-5p, hsa-miR-4520-2-3p, hsa-miR-6778-3p, hsa-miR-4495, hsa-miR-5587-5p, hsa-miR-6894-5p, hsa-miR-2276-3p, hsa-miR-4467, hsa-miR-378h, hsa-miR-7156-3p,
hsa-miR-5003-5p, hsa-miR-4760-5p, hsa-miR-2682-3p, hsa-miR-3686, hsa-miR-223-5p, hsa-miR-6074, hsa-miR-3914, hsa-miR-372-5p, hsa-miR-3977, hsa-miR-4795-3p, hsa-miR-6760-5p, hsa-miR-4505, hsa-miR-4774-3p, hsa-miR-3665, hsa-miR-4789-5p, hsa-miR-4282, hsa-miR-4428, hsa-miR-890, hsa-miR-6812-3p, hsa-miR-6872-3p, hsa-miR-5698, hsa-miR-106b-3p, hsa-miR-122-3p, hsa-let-7f-1-3p, hsa-miR-1245a,
hsa-miR-6887-5p, hsa-miR-6746-5p, hsa-miR-6130, hsa-miR-1908-5p, hsa-miR-18a-5p, hsa-miR-4788, hsa-miR-4803, hsa-miR-6823-3p, hsa-miR-4684-5p, hsa-miR-4742-3p, hsa-miR-554, hsa-miR-4632-3p, hsa-miR-29c-3p, hsa-miR-4796-5p, hsa-miR-3199, hsa-miR-5703, hsa-miR-31-5p, hsa-miR-520f-5p, hsa-miR-548d-5p, hsa-miR-7155-3p, hsa-miR-6777-5p, hsa-miR-6794-5p, hsa-miR-4526, hsa-miR-571, hsa-miR-129-5p,
hsa-miR-215-3p, hsa-miR-153-5p, hsa-miR-6758-5p, hsa-miR-409-3p, hsa-miR-188-5p, hsa-miR-4667-3p, hsa-miR-520d-5p, hsa-miR-6887-3p, hsa-miR-8058, hsa-miR-6871-3p, hsa-miR-6506-5p, hsa-miR-18b-5p, hsa-miR-758-3p, hsa-miR-6821-5p, hsa-miR-6886-3p, hsa-miR-4487, hsa-miR-93-3p, hsa-miR-335-5p, hsa-miR-4782-5p, hsa-miR-708-3p, hsa-miR-3185, hsa-miR-6720-5p, hsa-miR-3671, hsa-miR-5685, hsa-miR-151b,
hsa-miR-6866-3p, hsa-miR-143-3p, hsa-let-7g-5p, hsa-miR-874-3p, hsa-miR-581, hsa-miR-572, hsa-miR-629-5p, hsa-miR-301b-5p, hsa-miR-149-3p, hsa-miR-1180-3p, hsa-miR-4784, hsa-miR-181c-3p, hsa-miR-525-5p, hsa-miR-4301, hsa-miR-7855-5p, hsa-miR-569, hsa-miR-4698, hsa-miR-548t-5p, hsa-miR-146b-3p, hsa-miR-4742-5p, hsa-miR-493-3p, hsa-miR-5571-5p, hsa-miR-6754-5p, hsa-miR-548b-3p, hsa-miR-6758-3p,
hsa-miR-485-5p, hsa-miR-3156-5p, hsa-miR-4761-5p, hsa-miR-1284, hsa-miR-6515-3p, hsa-miR-6733-5p, hsa-miR-4722-5p, hsa-miR-106a-5p, hsa-miR-3907, hsa-miR-506-3p, hsa-miR-196a-3p, hsa-miR-518a-3p, hsa-miR-3973, hsa-miR-3612, hsa-miR-6889-5p, hsa-miR-651-5p, hsa-miR-6869-5p, hsa-miR-575, hsa-miR-6078, hsa-miR-297, hsa-miR-4259, hsa-miR-129-2-3p, hsa-miR-3165, hsa-miR-9-3p, hsa-miR-3190-5p,
hsa-miR-518f-3p, hsa-miR-548au-5p, hsa-miR-6740-5p, hsa-miR-1260b, hsa-miR-4772-5p, hsa-miR-6875-5p, hsa-miR-558, hsa-miR-3124-3p, hsa-miR-4262, hsa-miR-650, hsa-miR-4795-5p, hsa-miR-6768-3p, hsa-miR-3191-3p, hsa-miR-4260, hsa-miR-4493, hsa-miR-4527, hsa-miR-33b-3p, hsa-miR-4764-5p, hsa-miR-124-3p, hsa-miR-5190, hsa-let-7f-2-3p, hsa-miR-186-3p, hsa-miR-548az-5p, hsa-miR-4480, hsa-miR-1238-3p,
hsa-miR-96-3p, hsa-miR-33b-5p, hsa-miR-2110, hsa-miR-338-3p, hsa-miR-3157-3p, hsa-miR-193a-5p, hsa-miR-6858-5p, hsa-miR-6823-5p, hsa-miR-5688, hsa-miR-548aj-3p, hsa-miR-6774-5p, hsa-miR-1231, hsa-miR-4514, hsa-miR-98-5p, hsa-miR-1827, hsa-miR-99a-5p, hsa-miR-92b-5p, hsa-miR-365b-3p, hsa-miR-4639-3p, hsa-miR-5590-3p, hsa-miR-4317, hsa-miR-3689c, hsa-miR-4484, hsa-miR-4534, hsa-miR-877-5p,
hsa-miR-378j, hsa-miR-6501-5p, hsa-miR-1270, hsa-miR-196b-5p, hsa-miR-499b-5p, hsa-miR-1185-2-3p, hsa-miR-4714-5p, hsa-miR-4457, hsa-miR-515-3p, hsa-miR-5691, hsa-miR-6890-5p, hsa-miR-4697-3p, hsa-miR-4662b, hsa-miR-4693-5p, hsa-miR-99b-3p, hsa-miR-6515-5p, hsa-miR-6731-5p, hsa-miR-6822-5p, hsa-miR-199a-5p, hsa-miR-513a-3p, hsa-miR-3606-3p, hsa-miR-4438, hsa-miR-1180-5p, hsa-miR-6891-5p, hsa-miR-6500-3p,
hsa-miR-4516, hsa-miR-2113, hsa-miR-1914-5p, hsa-miR-3692-5p, hsa-miR-548s, hsa-miR-122b-5p, hsa-miR-7157-5p, hsa-miR-3125, hsa-miR-3680-5p, hsa-miR-147a, hsa-miR-513c-3p, hsa-miR-519e-3p, hsa-miR-8061, hsa-miR-4769-5p, hsa-miR-144-3p, hsa-miR-5586-3p, hsa-miR-6732-3p, hsa-miR-196a-5p, hsa-miR-7845-5p, hsa-miR-146b-5p, hsa-miR-5006-3p, hsa-miR-6507-5p, hsa-miR-330-3p, hsa-miR-495-3p, hsa-miR-4537,
hsa-miR-374a-5p, hsa-miR-432-5p, hsa-miR-548k, hsa-miR-27a-3p, hsa-miR-4775, hsa-miR-16-2-3p, hsa-miR-10a-5p, hsa-miR-4650-5p, hsa-miR-548ag, hsa-miR-378i, hsa-miR-379-3p, hsa-miR-623, hsa-miR-5011-5p, hsa-miR-4789-3p, hsa-miR-4688, hsa-miR-185-3p, hsa-miR-4770, hsa-miR-4768-5p, hsa-miR-6512-3p, hsa-miR-6748-3p, hsa-miR-4252, hsa-miR-7151-3p, hsa-miR-1255a, hsa-miR-218-2-3p, hsa-miR-8060,
hsa-miR-450a-2-3p, hsa-miR-652-3p, hsa-miR-98-3p, hsa-miR-647, hsa-miR-6873-3p, hsa-miR-4723-3p, hsa-miR-181a-3p, hsa-miR-4306, hsa-miR-548av-3p, hsa-miR-676-5p, hsa-miR-205-5p, hsa-miR-6815-5p, hsa-miR-877-3p, hsa-miR-1185-5p, hsa-miR-122b-3p, hsa-miR-223-3p, hsa-miR-6780a-5p, hsa-miR-548as-5p, hsa-miR-548y, hsa-miR-10b-3p, hsa-miR-126-3p, hsa-miR-410-3p, hsa-miR-21-3p, hsa-miR-105-5p, hsa-miR-5787,
hsa-miR-4528, hsa-miR-433-3p, hsa-miR-1225-3p, hsa-miR-4646-3p, hsa-miR-362-3p, hsa-miR-548ao-5p, hsa-miR-4276, hsa-miR-365a-5p, hsa-miR-199b-3p, hsa-miR-125a-3p, hsa-miR-4704-3p, hsa-miR-4278, hsa-miR-634, hsa-miR-26a-5p, hsa-miR-3609, hsa-miR-6824-3p, hsa-miR-548h-3p, hsa-miR-6820-3p, hsa-miR-3121-3p, hsa-miR-1290, hsa-miR-612, hsa-miR-4425, hsa-miR-3606-5p, hsa-miR-6779-5p, hsa-miR-4446-5p,
hsa-miR-1227-3p, hsa-miR-19a-3p, hsa-miR-6878-5p, hsa-miR-1178-3p, hsa-miR-20a-5p, hsa-miR-670-3p, hsa-miR-146a-5p, hsa-miR-138-1-3p, hsa-miR-4318, hsa-miR-3529-5p, hsa-miR-4499, hsa-miR-4635, hsa-miR-548bb-5p, hsa-miR-555, hsa-miR-548w, hsa-miR-101-5p, hsa-let-7e-5p, hsa-miR-1287-3p, hsa-miR-4509, hsa-miR-8065, hsa-miR-1246, hsa-miR-548p, hsa-miR-4781-3p, hsa-miR-28-3p, hsa-miR-5683,
hsa-miR-6726-3p, hsa-miR-664a-5p, hsa-miR-154-5p, hsa-miR-1825, hsa-miR-33a-5p, hsa-miR-610, hsa-miR-3913-5p, hsa-miR-4768-3p, hsa-miR-8055, hsa-miR-3147, hsa-miR-487b-5p, hsa-miR-4797-3p, hsa-miR-1267, hsa-miR-1244, hsa-miR-6831-3p, hsa-miR-3189-3p, hsa-miR-211-5p, hsa-miR-6860, hsa-miR-4705, hsa-miR-7159-3p, hsa-miR-595, hsa-miR-137-3p, hsa-miR-6763-5p, hsa-miR-142-3p, hsa-miR-3123,
hsa-miR-4760-3p, hsa-miR-6873-5p, hsa-miR-3200-3p, hsa-miR-29a-5p, hsa-miR-548ae-5p, hsa-miR-4294, hsa-miR-335-3p, hsa-miR-936, hsa-miR-1285-5p, hsa-miR-6865-3p, hsa-miR-92a-2-5p, hsa-miR-4727-5p, hsa-miR-564, hsa-miR-6768-5p, hsa-miR-5706, hsa-miR-6827-5p, hsa-miR-6881-3p, hsa-miR-455-5p, hsa-miR-4666a-3p, hsa-miR-4794, hsa-miR-6735-5p, hsa-miR-4680-5p, hsa-miR-6770-3p, hsa-miR-4786-3p, hsa-miR-6722-3p,
hsa-miR-3975, hsa-miR-578, hsa-miR-24-1-5p, hsa-miR-6859-3p, hsa-miR-192-5p, hsa-miR-1909-5p, hsa-miR-6797-5p, hsa-miR-138-5p, hsa-miR-136-5p, hsa-miR-2355-5p, hsa-miR-6749-3p, hsa-miR-556-5p, hsa-miR-523-5p, hsa-miR-4515, hsa-miR-935, hsa-miR-1257, hsa-miR-5196-5p

microRNA set: peptidyl-serine phosphorylation (GO:0018105)
